# HEXYLRESORCINOL

Organism: Homo sapiens
Source: Probes & Drugs

Targets (18):
- ALOX5 (arachidonate 5-lipoxygenase): biochemical pActivity 5.44
- PPO2: biochemical pActivity 5.92
- TSHR (thyroid stimulating hormone receptor): biochemical pActivity 4.8
- TYR (tyrosinase): inhibitor; biochemical pActivity 6.25; cellular pActivity 4.22
- MAPT (microtubule associated protein tau): biochemical pActivity 5.3
- TP53 (tumor protein p53): biochemical pActivity 4.55
- CYP3A4 (cytochrome P450 family 3 subfamily A member 4): biochemical pActivity 5.9
- AMPC: biochemical pActivity 5.5
- PPO4: biochemical pActivity 5.92
- PPO3: biochemical pActivity 5.92
- TOP1 (DNA topoisomerase I): inhibitor
- HTT (huntingtin): biochemical pActivity 4.9
- ALOX15 (arachidonate 15-lipoxygenase): biochemical pActivity 4.7
- LEF: biochemical pActivity 4.6
- FTL (ferritin light chain): biochemical pActivity 5.0
- PPO1: biochemical pActivity 5.92
- RORC (RAR related orphan receptor C): biochemical pActivity 5.6
- TGM2 (transglutaminase 2): inhibitor
